MP_ABNORMAL_CIRCULATING_IRON_LEVEL
Mus musculus, MSigDB 2026.2.Mm, Mammalian Phenotype Ontology

anomalous blood concentration of the metallic element that normally occurs in the heme of hemoglobin, myoglobin, transferrin, ferritin, and iron-containing porphyrins; it is an essential component of enzymes such as catalase, peroxidase, and various cytochromes

Exact source: MP:0004152

Members (173):
Slc1a1, Slc46a1, Man2a1, Jmjd8, Sst, Ncf2, Gimap6, Tfr2, Epg5, Hfe, Tcirg1, Rln3, Sema3f, Hamp2, Rhag, Zwilch, Lrrk1, Duoxa2, Pdyn, Acsf3, Slc38a10, Tet1, Fgf23, Krt9, Ptprd,
Prkcz, Nub1, Cyp7a1, Ogfod1, Lcn2, Tspan17, Gt(ROSA)26Sor, Kcne2, Bhlhe40, Fbxo7, Wdr36, Tnip1, Nr0b1, Cyp19a1, Tamm41, Fam217b, Umod, Pitx3, Hamp, Naaa, Trex1, Smoc1, Cblif, Idua, Trf,
Atp4a, Fto, Slc30a10, Prom2, Plcz1, Hbs1l, Erfe, Sptssb, Slc46a3, Rad1, Faah, Fnip1, Tmprss6, Mfsd2b, Parp2, Abcg8, Ergic2, Susd6, Slc7a2, Apoo, Tppp, Gmds, Zfyve28, Cp, Slc38a4,
Fbxo11, Dip2a, Ralgapa2, Abcg5, Pcsk2, Zfp961, Myl4, Jak2, Btbd9, Prrg2, Fnip2, Bmp6, Anxa1, Ap4m1, Macroh2a2, 1700123O20Rik, Cyb561, Il10, Ttc7, Bach2, Abca7, Tmed3, Exoc6, Sgsm1, Exoc3l2,
Neurl2, Rin3, Gnao1, Clpp, Hexb, Ndfip2, Cenpo, Agl, Rhd, Trim56, Ltf, Wdr27, Cyth4, Bola2, Gria1, Cand2, Rps6kl1, Polr2h, Gast, Ldlr, Nptn, Tfrc, Sptb, Spta1, Gpr146,
Rida, Heph, Hcfc2, Ywhab, Zfp69, Mzb1, Cmpk1, Ap2a2, Gprin1, Hmox1, Nherf1, Ndufa1, Slc29a3, Parvb, Cckbr, Ltbp1, Prkab1, Lrp1b, Rhbg, Slc40a1, Wdr45, Adad1, Tm6sf2, Nek11, Ccnd2,
Hnf4a, Ftl1, Odf1, Lonp1, Faf1, Hjv, Sidt2, Chn1, Apbb1ip, Nek9, Ctsa, Wee2, Asxl1, Dpp9, Ipo11, Pde10a, Rap2b, Pkp4, Lepr, Bzw2, Itsn1, Otp, Rhot2
